Organism: Mus musculus
Source: Gene Ontology annotations
Aspect: biological process
Evidence codes: IEA electronic annotation; IMP mutant phenotype; ISO sequence orthology

Genes annotated directly (1):
- Pax6 (paired box 6): involved in, IMP PMID:20592023; ISO; IEA

GO term: pancreatic A cell development
The process whose specific outcome is the progression of a pancreatic A cell over time, from its formation to the mature structure. A pancreatic A cell is a cell in the pancreas that secretes glucagon.
Identifier: GO:0003322
Synonyms: pancreatic alpha cell development
Parent terms: is a epithelial cell development; part of pancreatic A cell differentiation
